Disease: Neurodevelopmental Disorders
Species: Homo sapiens
Database: DisGeNET, curated associations
UMLS: C1535926
Class: Mental or Behavioral Dysfunction

Associated genes (93):
- TANC2 (tetratricopeptide repeat, ankyrin repeat and coiled-coil containing 2): score 0.51; CTD, GENOMICS_ENGLAND; 2 papers
- TBR1 (T-box brain transcription factor 1): score 0.41; CTD; 1 papers
- MECP2 (methyl-CpG binding protein 2): score 0.40; CTD; 2 papers
- CDKL5 (cyclin dependent kinase like 5): score 0.40; CTD; 1 papers
- STXBP1 (syntaxin binding protein 1): score 0.37; CTD; 2 papers
- CHD2 (chromodomain helicase DNA binding protein 2): score 0.36; CTD; 1 papers
- SCN2A (sodium voltage-gated channel alpha subunit 2): score 0.36; CTD; 2 papers
- FOXG1 (forkhead box G1): score 0.35; CTD; 1 papers
- PTEN (phosphatase and tensin homolog): score 0.35; CTD; 1 papers
- TCF4 (transcription factor 4): score 0.35; CTD; 1 papers
- FOXP1 (forkhead box P1): score 0.35; CTD; 1 papers
- GRIN2B (glutamate ionotropic receptor NMDA type subunit 2B): score 0.34; CTD; 2 papers
- MEF2C (myocyte enhancer factor 2C): score 0.34; CTD; 1 papers
- POGZ (pogo transposable element derived with ZNF domain): score 0.34; CTD; 1 papers
- DDX3X (DEAD-box helicase 3 X-linked): score 0.33; CTD; 2 papers
- EEF1A2 (eukaryotic translation elongation factor 1 alpha 2): score 0.33; CTD; 1 papers
- SCN1A (sodium voltage-gated channel alpha subunit 1): score 0.33; CTD; 1 papers
- SCN8A (sodium voltage-gated channel alpha subunit 8): score 0.33; CTD; 1 papers
- SYNGAP1 (synaptic Ras GTPase activating protein 1): score 0.33; CTD; 2 papers
- DHX30 (DExH-box helicase 30): score 0.33; GENOMICS_ENGLAND; 1 papers
- CTNNB1 (catenin beta 1): score 0.32; CTD; 1 papers
- DLG4 (discs large MAGUK scaffold protein 4): score 0.32; CTD; 1 papers
- DYRK1A (dual specificity tyrosine phosphorylation regulated kinase 1A): score 0.32; CTD; 2 papers
- GABRB2 (gamma-aminobutyric acid type A receptor subunit beta2): score 0.32; CTD; 1 papers
- GABRB3 (gamma-aminobutyric acid type A receptor subunit beta3): score 0.32; CTD; 1 papers
- KCNQ2 (potassium voltage-gated channel subfamily Q member 2): score 0.32; CTD; 1 papers
- TRIO (trio Rho guanine nucleotide exchange factor): score 0.32; CTD; 1 papers
- ZNF292 (zinc finger protein 292): score 0.32; CTD; 1 papers
- ARID1B (AT-rich interaction domain 1B): score 0.32; CTD; 2 papers
- GNAO1 (G protein subunit alpha o1): score 0.31; CTD; 1 papers
- HNRNPU (heterogeneous nuclear ribonucleoprotein U): score 0.31; CTD; 1 papers
- KCNH1 (potassium voltage-gated channel subfamily H member 1): score 0.31; CTD; 1 papers
- TCF7L2 (transcription factor 7 like 2): score 0.31; CTD; 1 papers
- PPM1D (protein phosphatase, Mg2+/Mn2+ dependent 1D): score 0.31; CTD; 1 papers
- CASK (calcium/calmodulin dependent serine protein kinase): score 0.31; CTD; 1 papers
- BRSK2 (BR serine/threonine kinase 2): score 0.31; GENOMICS_ENGLAND; 1 papers
- TRIP12 (thyroid hormone receptor interactor 12): score 0.31; CTD; 1 papers
- WDFY3 (WD repeat and FYVE domain containing 3): score 0.31; CTD; 1 papers
- MYT1L (myelin transcription factor 1 like): score 0.31; CTD; 1 papers
- ANKRD11 (ankyrin repeat domain 11): score 0.31; CTD; 2 papers
- SETD5 (SET domain containing 5): score 0.31; CTD; 1 papers
- ASH1L (ASH1 like histone lysine methyltransferase): score 0.31; CTD; 1 papers
- KMT2E (lysine methyltransferase 2E (inactive)): score 0.31; CTD; 1 papers
- DOCK8 (dedicator of cytokinesis 8): score 0.31; CTD; 1 papers
- NEXMIF (neurite extension and migration factor): score 0.31; CTD; 1 papers
- ADCY5 (adenylate cyclase 5): score 0.30; CTD; 1 papers
- ANK2 (ankyrin 2): score 0.30; CTD; 1 papers
- DNM1 (dynamin 1): score 0.30; CTD; 1 papers
- DSCAM (DS cell adhesion molecule): score 0.30; CTD; 1 papers
- ILF2 (interleukin enhancer binding factor 2): score 0.30; CTD; 1 papers
- ITPR1 (inositol 1,4,5-trisphosphate receptor type 1): score 0.30; CTD; 1 papers
- LMX1B (LIM homeobox transcription factor 1 beta): score 0.30; CTD; 1 papers
- KMT2A (lysine methyltransferase 2A): score 0.30; CTD; 1 papers
- PAK1 (p21 (RAC1) activated kinase 1): score 0.30; GENOMICS_ENGLAND; 1 papers
- PAX5 (paired box 5): score 0.30; CTD; 1 papers
- PHF2 (PHD finger protein 2): score 0.30; CTD; 1 papers
- PLXNB1 (plexin B1): score 0.30; CTD; 1 papers
- PPP2R5D (protein phosphatase 2 regulatory subunit B'delta): score 0.30; CTD; 1 papers
- PTK7 (protein tyrosine kinase 7 (inactive)): score 0.30; CTD; 1 papers
- PTPN11 (protein tyrosine phosphatase non-receptor type 11): score 0.30; CTD; 1 papers
- PURA (purine rich element binding protein A): score 0.30; CTD; 1 papers
- SLC6A1 (solute carrier family 6 member 1): score 0.30; CTD; 2 papers
- SNAP25 (synaptosome associated protein 25): score 0.30; CTD; 1 papers
- SPAST (spastin): score 0.30; CTD; 1 papers
- SMC1A (structural maintenance of chromosomes 1A): score 0.30; CTD; 1 papers
- CUL3 (cullin 3): score 0.30; CTD; 1 papers
- SMC3 (structural maintenance of chromosomes 3): score 0.30; CTD; 1 papers
- DLGAP1 (DLG associated protein 1): score 0.30; CTD; 1 papers
- CDC42BPB (CDC42 binding protein kinase beta): score 0.30; CTD; 1 papers
- SRGAP3 (SLIT-ROBO Rho GTPase activating protein 3): score 0.30; CTD; 1 papers
- CERT1 (ceramide transporter 1): score 0.30; CTD; 2 papers
- NCKAP1 (NCK associated protein 1): score 0.30; CTD; 1 papers
- SRCAP (Snf2 related CREBBP activator protein): score 0.30; CTD; 1 papers
- WDR45 (WD repeat domain 45): score 0.30; CTD; 2 papers
- RIMS1 (regulating synaptic membrane exocytosis 1): score 0.30; CTD; 1 papers
- IQSEC2 (IQ motif and Sec7 domain ArfGEF 2): score 0.30; CTD; 1 papers
- TNRC6B (trinucleotide repeat containing adaptor 6B): score 0.30; CTD; 1 papers
- ZC3H4 (zinc finger CCCH-type containing 4): score 0.30; CTD; 1 papers
- MED13L (mediator complex subunit 13L): score 0.30; CTD; 1 papers
- ADNP (activity dependent neuroprotector homeobox): score 0.30; CTD; 1 papers
- SETBP1 (SET binding protein 1): score 0.30; CTD; 1 papers
- GIGYF2 (GRB10 interacting GYF protein 2): score 0.30; CTD; 1 papers
- SETD2 (SET domain containing 2, histone lysine methyltransferase): score 0.30; CTD; 1 papers
- KMT5B (lysine methyltransferase 5B): score 0.30; CTD; 1 papers
- WAC (WW domain containing adaptor with coiled-coil): score 0.30; CTD; 1 papers
- CACNA2D3 (calcium voltage-gated channel auxiliary subunit alpha2delta 3): score 0.30; CTD; 1 papers
- KMT2C (lysine methyltransferase 2C): score 0.30; CTD; 1 papers
- HIVEP3 (HIVEP zinc finger 3): score 0.30; CTD; 1 papers
- TBL1XR1 (TBL1X/Y related 1): score 0.30; CTD; 1 papers
- ALG13 (ALG13 UDP-N-acetylglucosaminyltransferase subunit): score 0.30; CTD; 1 papers
- ASXL3 (ASXL transcriptional regulator 3): score 0.30; CTD; 2 papers
- KATNAL2 (katanin catalytic subunit A1 like 2): score 0.30; CTD; 1 papers
- PARD3B (par-3 family cell polarity regulator beta): score 0.30; CTD; 1 papers
